spermatogenic failure 81
Homo sapiens, Rat Genome Database disease ontology annotations

A spermatogenic failure characterized by oligoasthenoteratozoospermia with acrosomal hypoplasia and detachment of the acrosome from the sperm head that has material basis in homozygous or compound heterozygous mutation in the TEKT3 gene on chromosome 17p12.

Identifier: DOID:0070580
Synonyms: SPGF81
Parent terms: is a autosomal recessive disease; is a spermatogenic failure
Evidence codes: IAGP association of genotype and phenotype

Genes annotated directly (1):
- TEKT3 (tektin 3): IAGP from ClinVar; IAGP from OMIM; IAGP from ClinVar PMID:25741868
